Organism: Danio rerio
Source: Alliance of Genome Resources disease annotations
Evidence codes: IEA electronic annotation

Associated genes (1):
- stag3 (STAG3 cohesin complex component): implicated via orthology, IEA based on STAG3 (Hsa)

Disease: primary ovarian insufficiency 8
A primary ovarian insufficiency that has material basis in homozygous mutation in the STAG3 gene on chromosome 7q22.
Identifier: DOID:0080865
Synonyms: POF8; premature ovarian failure 8; primary ovarian failure 8
Parent terms: is a autosomal recessive disease; is a primary ovarian insufficiency
